Set: Carcinoma, Papillary
Species: Homo sapiens
Database: Enrichr library DisGeNET
Set type: genes associated with a disease
Resource: https://www.disgenet.org

Genes (195):
BMI1, TBX1, PDGFC, WRN, MUC1, GSTP1, EIF2AK2, PIK3CA, TP63, DUSP1, ERBIN, MT-CO2, AQP4, F9, MT-CO3, SETD2, PDCD4, SNAI2, BRCA2, RPE65, GPLD1, MRO, SRF, TRPS1, CYP1A1,
FLT1, MDM2, PAX8, HT, KLK6, VTCN1, PTEN, VEGFC, SCGB2A1, EIF4E, ZRANB2, FUT8, RET, HMGA2, TG, CD44, SLC5A8, SLC5A5, THRB, SERPINA1, ITGB4, CLU, CREB1, CCDC6, HDAC6,
TJP1, BGN, TSHR, TSC1, GSM1, AKAP9, ZNF20, IGFBP5, DERL1, KLK10, MAD2L1, IL6, GRP, FOSL1, CDKN2B, KRAS, PTGS2, UVRAG, TERT, KRT17, TPCN1, KDR, CD82, NAA10, TPO,
S100A4, EPCAM, HLTF, LMNA, SULT4A1, SLC2A1, NEU1, CLUH, TPM3, FGFR2, PTCH1, ADAM10, TTR, SDC2, REXO1, PGPEP1, CASP8, NCOA4, SNAI1, TAS2R38, VEGFA, SMAD4, MUC16, LGALS3, NCAM1,
NUPR1, TACSTD2, NNMT, VEGFB, ALK, EMD, SFN, NPC2, CLDN3, FGFR3, KIT, GAPDH, HRAS, SLC26A4, CSF2, HIF1A, TP53, FLT4, CXCR6, GPI, CDH1, TMPO, ZFP42, FLCN, GNAS,
RBL1, ESR1, IGF1, VHL, ANXA1, TERC, RUNX2, NEURL1, BCL2, HSP90AA1, MIR222, ERBB2, HDAC1, NBR1, CCDC80, TIE1, PHB1, HSP90AB1, CIB1, TSC2, BRCA1, LUM, GPC3, NTRK1, CTSL,
CDKN2A, CDKN1B, GAS6, KRT19, COPS5, TTF1, CLDN4, PDGFB, PKD1, PPARG, EDNRA, EIF2S1, HPSE, S100A1, NRAS, MIR146B, TGFA, HDAC2, ASAH1, TFDP2, CXCL16, CTSB, STAT3, S100A10, INSL3,
GAS1, CCND1, EGF, NAA15, TNF, PLK1, HGF, NDUFA13, MIR221, FBN2, CRP, BRAF, CKAP4, FN1, MDK, NKX2-1, SSTR2, HSPG2, MET, PTCH2
